Organism: Homo sapiens
Source: Harmonizome dataset GO Cellular Component Annotations 2015
Set type: cellular component

Genes (32):
- AGBL5 (AGBL carboxypeptidase 5)
- ATAT1 (alpha tubulin acetyltransferase 1)
- AURKA (aurora kinase A)
- CAPG (capping actin protein, gelsolin like)
- CDC42 (cell division cycle 42)
- CDK1 (cyclin dependent kinase 1)
- DIAPH1 (diaphanous related formin 1)
- DYNLL1 (dynein light chain LC8-type 1)
- ECT2 (epithelial cell transforming 2)
- EFHC1 (EF-hand domain containing 1)
- EML2 (EMAP like 2)
- EML4 (EMAP like 4)
- GEM (GTP binding protein overexpressed in skeletal muscle)
- IKBKG (inhibitor of nuclear factor kappa B kinase regulatory subunit gamma)
- KAT2A (lysine acetyltransferase 2A)
- KIF23 (kinesin family member 23)
- KLHL22 (kelch like family member 22)
- KNSTRN (kinetochore localized astrin (SPAG5) binding protein)
- MAD1L1 (mitotic arrest deficient 1 like 1)
- MAD2L1 (mitotic arrest deficient 2 like 1)
- MAK (male germ cell associated kinase)
- MAP4 (microtubule associated protein 4)
- MAPK1 (mitogen-activated protein kinase 1)
- PKD2 (polycystin 2, transient receptor potential cation channel)
- PKHD1 (PKHD1 ciliary IPT domain containing fibrocystin/polyductin)
- PKP4 (plakophilin 4)
- RACGAP1 (Rac GTPase activating protein 1)
- SIRT2 (sirtuin 2)
- SPAG5 (sperm associated antigen 5)
- TADA3 (transcriptional adaptor 3)
- TPR (translocated promoter region, nuclear basket protein)
- YEATS2 (YEATS domain containing 2)

Set: mitotic spindle
A spindle that forms as part of mitosis. Mitotic and meiotic spindles contain distinctive complements of proteins associated with microtubules. (Gene Ontology, GO_0072686)
Link: http://amigo.geneontology.org/amigo/term/GO:0072686
